# IGKJ2-MALLP2

Organism: Homo sapiens
Source: LncTarD

Positively regulated targets (1):
- CDKN1A (cyclin dependent kinase inhibitor 1A): Laryngeal squamous cell carcinoma, ceRNA(miR-1911-3p), cell proliferation(-);cell migration(-);cell invasion(-);angiogenesis(-); PMID 32639636
